TG(18:1(9Z)/24:1(15Z)/18:4(6Z,9Z,12Z,15Z))
Homo sapiens, Harmonizome dataset HMDB Metabolites of Enzymes

Link: http://www.hmdb.ca/metabolites/HMDB49995
Set type: metabolite
Association: protein-metabolite associations by manual literature curation
Measurement: association by literature curation

Genes (34):
- APOA1 (apolipoprotein A1)
- APOA4 (apolipoprotein A4)
- APOA5 (apolipoprotein A5)
- APOB (apolipoprotein B)
- APOC3 (apolipoprotein C3)
- APOE (apolipoprotein E)
- CD36 (CD36 molecule (CD36 blood group))
- CEL (carboxyl ester lipase)
- CES1 (carboxylesterase 1)
- CETP (cholesteryl ester transfer protein)
- CPT1A (carnitine palmitoyltransferase 1A)
- CPT1B (carnitine palmitoyltransferase 1B)
- CPT2 (carnitine palmitoyltransferase 2)
- DGAT1 (diacylglycerol O-acyltransferase 1)
- DGAT2 (diacylglycerol O-acyltransferase 2)
- LIPA (lipase A, lysosomal acid type)
- LIPC (lipase C, hepatic type)
- LIPE (lipase E, hormone sensitive type)
- LIPF (lipase F, gastric type)
- LIPG (lipase G, endothelial type)
- LPL (lipoprotein lipase)
- MGLL (monoglyceride lipase)
- MOGAT1 (monoacylglycerol O-acyltransferase 1)
- MOGAT2 (monoacylglycerol O-acyltransferase 2)
- MOGAT3 (monoacylglycerol O-acyltransferase 3)
- MTTP (microsomal triglyceride transfer protein)
- P4HB (prolyl 4-hydroxylase subunit beta)
- PLB1 (phospholipase B1)
- PNLIP (pancreatic lipase)
- PNLIPRP1 (pancreatic lipase related protein 1)
- PNLIPRP2 (pancreatic lipase related protein 2 (gene/pseudogene))
- PNPLA3 (patatin like domain 3, 1-acylglycerol-3-phosphate O-acyltransferase)
- PNPLA4 (patatin like domain 4, phospholipase and triacylglycerol lipase)
- SLC27A1 (solute carrier family 27 member 1)
